Organism: Homo sapiens
Source: Human Reference Atlas ASCT+B tables
Organ: placenta
References: https://doi.org/10.1053/plac.2000.0559; https://doi.org/10.1038/s41423-018-0008-0; https://doi.org/10.1371/journal.pone.0002078

Gene markers (4):
- CD209 (CD209 molecule)
- CD68 (CD68 molecule)
- ITGAX (integrin subunit alpha X)
- MRC1 (mannose receptor C-type 1)

Cell type: uterine macrophage, placenta
Located in: endometrial stroma
